Organism: Mus musculus
Source: Gene Ontology annotations
Aspect: biological process
Evidence codes: IBA biological aspect of ancestor; IEA electronic annotation; IMP mutant phenotype; ISO sequence orthology; ISS sequence or structural similarity

Genes annotated directly (11):
- Bbs4 (Bardet-Biedl syndrome 4): involved in, IEA; ISO
- Ccdc120 (coiled-coil domain containing 120): involved in, IEA
- Ccdc68 (coiled-coil domain containing 68): involved in, IBA; IEA
- Cep19 (centrosomal protein 19): involved in, ISS; IBA; IEA; ISO
- Dctn1 (dynactin 1): involved in, ISS; IEA; ISO
- Hook3 (hook microtubule tethering protein 3): acts upstream of or within, IMP PMID:20152126
- Kif3a (kinesin family member 3A): involved in, IMP PMID:23386061
- Map1s (microtubule-associated protein 1S): involved in, IEA; ISO
- Nin (ninein): acts upstream of or within, IMP PMID:15784680 | involved in, ISS; IBA; ISO
- Ninl (ninein-like): involved in, IBA
- Pcm1 (pericentriolar material 1): acts upstream of or within, IMP PMID:20152126 | involved in, IEA; IBA

GO term: microtubule anchoring at centrosome
Any process in which a microtubule is maintained in a specific location in a cell by attachment to a centrosome.
Identifier: GO:0034454
Parent terms: is a microtubule anchoring at microtubule organizing center
